Organism: Homo sapiens
Source: Harmonizome

calcium-dependent phospholipase c activity: PLCH1
  Catalysis of the reaction: a phosphatidylcholine + H2O = 1,2-diacylglycerol + choline phosphate. This reaction requires Ca2+. (Gene Ontology, GO_0050429)
inositol-1-diphosphate-2,3,4,5,6-pentakisphosphate diphosphatase activity: NUDT10, NUDT11, NUDT3, NUDT4
  Catalysis of the reaction: inositol 1-diphosphate 2,3,4,5,6-pentakisphosphate + H2O = inositol 1,2,3,4,5,6-hexakisphosphate + phosphate + 2 H+. (Gene Ontology, GO_0052843)
thyrotropin-releasing hormone receptor activity: TRHR
  Combining with thyrotropin-releasing hormone to initiate a change in cell activity. (Gene Ontology, GO_0004997)
pyrimidine-nucleoside phosphorylase activity: TYMP
  Catalysis of the reaction: pyrimidine nucleoside + phosphate = pyrimidine + alpha-D-ribose 1-phosphate. (Gene Ontology, GO_0016154)
ketoreductase activity: AKR1C3
  Catalysis of the reduction of a ketone group to form the corresponding alcohol. (Gene Ontology, GO_0045703)
inositol oxygenase activity: MIOX
  Catalysis of the reaction: myo-inositol + O(2) = D-glucuronate + H(2)O + H(+). (Gene Ontology, GO_0050113)
1-acylglycerophosphocholine o-acyltransferase activity: LPCAT1, LPCAT2, LPCAT3, LPCAT4, TAFAZZIN
  Catalysis of the reaction: 1-acyl-sn-glycero-3-phosphocholine + acyl-CoA = phosphatidylcholine + CoA. (Gene Ontology, GO_0047184)
interleukin-4 receptor activity: IL2RG, IL4R
  Combining with interleukin-4 and transmitting the signal from one side of the membrane to the other to initiate a change in cell activity. (Gene Ontology, GO_0004913)
25-hydroxycholesterol 7alpha-hydroxylase activity: CYP7B1
  Catalysis of the reactions: cholest-5-ene-3beta,25-diol + NADPH + H+ + O2 = cholest-5-ene-3beta,7alpha,25-triol + NADP+ + H2O, and cholest-5-ene-3beta,27-diol + NADPH + H+ + O2 = cholest-5-ene-3beta,7alpha,27-triol + NADP+ + H2O. (Gene Ontology, GO_0033783)
limonene monooxygenase activity: CYP2C19, CYP2C9
  Catalysis of a monooxygenase reaction in which oxygen is incorporated into limonene. (Gene Ontology, GO_0019113)
xanthine oxidase activity: XDH
  Catalysis of the reaction: xanthine + H2O + O2 = urate + hydrogen peroxide. (Gene Ontology, GO_0004855)
n-acetylgalactosamine-6-sulfatase activity: GALNS
  Catalysis of the hydrolysis of the 6-sulfate groups of the N-acetyl-D-galactosamine 6-sulfate units of chondroitin sulfate and of the D-galactose 6-sulfate units of keratan sulfate. (Gene Ontology, GO_0043890)
phosphotransferase activity, paired acceptors: SEPHS1, SEPHS2
  Catalysis of the transfer of two phosphate groups from a donor, such as ATP, to two different acceptors. (Gene Ontology, GO_0016781)
inositol hexakisphosphate binding: ITPR3
  Interacting selectively and non-covalently with inositol hexakisphosphate. (Gene Ontology, GO_0000822)
3-keto sterol reductase activity: CBR3, DHRS4, HSD17B7
  Catalysis of the reaction: a 3-beta-hydroxyl sterol + NADP+ = a 3-keto sterol + NADPH + H(+). (Gene Ontology, GO_0000253)
phosphoenolpyruvate carboxykinase (gtp) activity: PCK1, PCK2
  Catalysis of the reaction: GTP + oxaloacetate = GDP + phosphoenolpyruvate + CO2. (Gene Ontology, GO_0004613)
glutathione-disulfide reductase activity: GSR
  Catalysis of the reaction: 2 glutathione + NADP+ = glutathione disulfide + NADPH + H+. (Gene Ontology, GO_0004362)
uroporphyrinogen decarboxylase activity: UROD
  Catalysis of the reaction: uroporphyrinogen-III = coproporphyrinogen + 4 CO2. (Gene Ontology, GO_0004853)
quercetin 2,3-dioxygenase activity: PIR
  Catalysis of the reaction: H(+) + O(2) + quercetin = 2-(3,4-dihydroxybenzoyloxy)-4,6-dihydroxybenzoate + CO. (Gene Ontology, GO_0008127)
second spliceosomal transesterification activity: PRPF8, SLU7
  Catalysis of the second transesterification reaction of spliceosomal mRNA splicing. Ligation of the two exons occurs via a transesterification reaction where the free 3'-hydroxyl group of the 5' exon is the nucleophile attacking the 3' splice site. Non-expressed sequences are now detached from the exons. In cis splicing, the intron is in a lariat structure. (Gene Ontology, GO_0000386)
host cell surface binding: INHBB
  Interacting selectively and non-covalently with the surface of a host cell. (Gene Ontology, GO_0046812)
aspartate-trna ligase activity: DARS1, DARS2
  Catalysis of the reaction: ATP + L-aspartate + tRNA(Asp) = AMP + diphosphate + L-aspartyl-tRNA(Asp). (Gene Ontology, GO_0004815)
sedoheptulokinase activity: SHPK
  Catalysis of the reaction: ATP + sedoheptulose = ADP + 2 H(+) + sedoheptulose 7-phosphate. (Gene Ontology, GO_0050277)
interleukin-27 receptor binding: EBI3, IL27
  Interacting selectively and non-covalently with the interleukin-27 receptor. (Gene Ontology, GO_0045523)
beta-galactoside (cmp) alpha-2,3-sialyltransferase activity: ST3GAL1, ST3GAL2, ST3GAL3, ST3GAL4
  Catalysis of the reaction: CMP-N-acetylneuraminate + beta-D-galactosyl-(1->3)-N-acetyl-alpha-D-galactosaminyl-R = CMP + alpha-N-acetylneuraminyl-(2->3)-beta-D-galactosyl-(1->3)-N-acetyl-alpha-D-galactosaminyl-R. (Gene Ontology, GO_0003836)
nad(p)h oxidase activity: AIFM1, CYB5R4, DUOX1, DUOX2, KMO, NOX4
  Catalysis of the reaction: NAD(P)H + H+ + O2 = NAD(P)+ + hydrogen peroxide. (Gene Ontology, GO_0016174)
acetylgalactosaminyl-o-glycosyl-glycoprotein beta-1,6-n-acetylglucosaminyltransferase activity: GCNT3
  Catalysis of the reaction: N-acetyl-beta-D-glucosaminyl-1,3-N-acetyl-D-galactosaminyl-R + UDP-N-acetyl-D-glucosamine = N-acetyl-beta-D-glucosaminyl-1,6-(N-acetyl-beta-D-glucosaminyl-1,3)-N-acetyl-D-galactosaminyl-R + UDP. (Gene Ontology, GO_0047225)
opioid receptor binding: FLNA, GNAO1, GNAS, IL2, NPFFR2, WLS
  Interacting selectively and non-covalently with an opioid receptor. (Gene Ontology, GO_0031628)
ccr1 chemokine receptor binding: CCL23, CCL3, CCL5, CCL7
  Interacting selectively and non-covalently with a CCR1 chemokine receptor. (Gene Ontology, GO_0031726)
6-phosphofructokinase activity: PFKL, PFKM, PFKP
  Catalysis of the reaction: ATP + D-fructose-6-phosphate = ADP + D-fructose 1,6-bisphosphate. (Gene Ontology, GO_0003872)

Collection: GO Molecular Function Annotations 2015
